BRF2 (Homo sapiens): relations recorded in curated interaction databases

BRF2 interacts with ABCD3 (IntAct/BioGRID) [PMID 17353931]; AIFM1 (IntAct/BioGRID) [PMID 17353931]; ARL1 (IntAct) [PMID 17353931]; ASF1A (BioGRID) [PMID 23602572]; ATAD3A (IntAct/BioGRID) [PMID 17353931]; ATP2A3 (IntAct) [PMID 17353931]; AUP1 (IntAct) [PMID 17353931]; CCDC59 (IntAct) [PMID 17353931]; CHP1 (IntAct) [PMID 17353931]; COPB2 (IntAct) [PMID 17353931]; COPG1 (IntAct/BioGRID) [PMID 17353931]; DDX20 (IntAct) [PMID 17353931]; DNAAF5 (IntAct/BioGRID) [PMID 17353931]; DPM1 (IntAct/BioGRID) [PMID 17353931]; FANCI (IntAct/BioGRID) [PMID 17353931]; FIS1 (BioGRID) [PMID 33961781]; GCN1 (IntAct/BioGRID) [PMID 17353931]; GEMIN4 (IntAct/BioGRID) [PMID 17353931]; HACD3 (IntAct/BioGRID) [PMID 17353931]; HCST (BioGRID) [PMID 33961781]; HIRA (BioGRID) [PMID 23602572]; HLTF (IntAct) [PMID 17353931]; HNF4A (BIND) [PMID 14988562]; HSD17B11 (IntAct) [PMID 17353931]; HSPB1 (IntAct) [PMID 17353931].
BRF2 interacts with IPO4 (IntAct/BioGRID) [PMID 17353931]; JUP (IntAct/BioGRID) [PMID 28514442, 33961781]; KDELR1 (IntAct) [PMID 17353931]; LAMP2 (IntAct/BioGRID) [PMID 28514442, 33961781]; MARS1 (IntAct/BioGRID) [PMID 17353931]; MCM7 (IntAct) [PMID 17353931]; MMS19 (IntAct) [PMID 17353931]; MTFP1 (IntAct) [PMID 17353931]; MYO1B (IntAct/BioGRID) [PMID 17353931]; NCAM1 (IntAct/BioGRID) [PMID 28514442]; NOC2L (IntAct/BioGRID) [PMID 17353931]; NUP93 (IntAct/BioGRID) [PMID 17353931]; OBI1 (BioGRID) [PMID 17353931]; OTUD4 (IntAct/BioGRID) [PMID 17353931]; PCID2 (IntAct) [PMID 17353931]; PDHB (IntAct) [PMID 17353931]; PDS5A (IntAct) [PMID 17353931]; PDXDC2P (IntAct) [PMID 17353931]; PSMD3 (IntAct) [PMID 17353931]; RBL2 (HPRD) [PMID 10330166]; SF3B1 (IntAct/BioGRID) [PMID 17353931]; SLC3A2 (IntAct/BioGRID) [PMID 17353931]; SMAP1 (BioGRID) [PMID 17353931]; SMPD4 (IntAct/BioGRID) [PMID 17353931]; SNAPC4 (HPRD) [PMID 12621023].
BRF2 interacts with SRPRB (IntAct) [PMID 17353931]; SSR1 (IntAct) [PMID 17353931]; SSR3 (IntAct) [PMID 17353931]; SURF4 (IntAct) [PMID 17353931]; TBP (IntAct/BioGRID/HPRD) [PMID 11564744, 17353931, 33961781]; TIMM23 (IntAct) [PMID 17353931]; TMEM147 (IntAct) [PMID 17353931]; TMEM33 (IntAct/BioGRID) [PMID 17353931]; TNPO3 (IntAct/BioGRID) [PMID 17353931]; TTC27 (IntAct) [PMID 17353931]; UBN1 (BioGRID) [PMID 23602572]; UNC45A (IntAct) [PMID 17353931]; XPO4 (IntAct/BioGRID) [PMID 17353931]; XPO6 (IntAct/BioGRID) [PMID 17353931]; XPO7 (IntAct/BioGRID) [PMID 17353931]; ZW10 (IntAct) [PMID 17353931].
BRF2 is in a complex with BDP1 (IntAct) [PMID 12381659, 14681455, 26638071, 28743884]; TBP (IntAct) [PMID 12381659, 14681455, 26638071, 28743884].